Sto
Homo sapiens, Enrichr library Jensen TISSUES

Set type: genes or proteins expressed in a tissue or cell type
Resource: http://tissues.jensenlab.org/

Genes (11):
- BBOX1 (gamma-butyrobetaine hydroxylase 1)
- C6 (complement C6)
- FGF2 (fibroblast growth factor 2)
- FTO (FTO alpha-ketoglutarate dependent dioxygenase)
- IL4I1 (interleukin 4 induced 1)
- KITLG (KIT ligand)
- LIF (LIF interleukin 6 family cytokine)
- PHF20 (PHD finger protein 20)
- POU5F1 (POU class 5 homeobox 1)
- SERPINB9 (serpin family B member 9)
- ZMIZ1 (zinc finger MIZ-type containing 1)
